# Ss18l1

Organism: Mus musculus
Source: miEAA, miRTarBase mature

microRNAs (16):
- mmu-miR-1b-5p
- mmu-miR-297b-3p
- mmu-miR-329-3p
- mmu-miR-3572-3p
- mmu-miR-362-3p
- mmu-miR-466a-3p
- mmu-miR-466b-3p
- mmu-miR-466c-3p
- mmu-miR-466d-3p
- mmu-miR-466e-3p
- mmu-miR-466f-3p
- mmu-miR-466i-3p
- mmu-miR-466m-3p
- mmu-miR-466o-3p
- mmu-miR-466p-3p
- mmu-miR-467g
